Transcription factor: NR2F2 (nuclear receptor subfamily 2 group F member 2)
Species: Homo sapiens
Database: ChEA3 tissue library, urinary
Content: genes co-expressed with the factor in samples of this tissue

Co-expressed genes (300):
NR2F1, TRIL, SSBP3, WT1, ZNF618, ZNF362, SMO, HOXD4, ZNF423, RTL5, MEIS2, FOXC2, NCAM1, HOXC10, ALDH1A2, GPC3, ITM2C, PKDCC, NREP, CNTFR, HOXD10, HOXA3, KLHL14, DPP6, AC009336.19,
ELFN1, SHISA3, MEIS1, FZD1, PCDHGC3, ROBO2, MEST, ITGA8, DACH1, UNC5C, CLIP3, HOXA5, SALL1, DENND5B, NTRK2, IKZF4, COL26A1, TCF21, HOXC4, DNMT3A, PAX2, CXCL12, TEAD2, TTC28, NEO1,
FBN3, ATN1, COL9A1, CACHD1, HOXD11, MEX3A, TSPYL4, PCDHGA2, HOXD9, WASF3, PRDM11, EYA1, C1QTNF3, TSHZ1, AUTS2, RNF144A, SIX5, RCBTB2, GDNF, ROR2, BCL9, GNAS, BMPER, HOXB6, CDH20,
CPAMD8, TMEM100, ADGRA2, ZBTB46, HOXC6, DCHS1, HOXB5, ARGLU1, ADAMTS15, MFAP2, DTX3, IL11RA, SMARCD3, GPR173, FBXL7, BAHCC1, EFS, ZNF467, ST8SIA2, JUND, TSPOAP1, PIANP, HOXC5, CNTN5, TMEM178A,
PTK7, SETBP1, TRIB2, DCC, COL21A1, FAM171A1, MDK, ARHGEF17, EMID1, KAT6B, BOC, PTMS, RSPO1, BACE1, SPOCK2, NNAT, CUX1, PLEKHG2, LYPD1, ZNF300P1, TENM4, KIF26B, DDAH2, AGTR2, CTDSP2,
CXXC5, REC8, CRTC1, IL17RD, EVL, FGFR2, MOXD1, TRABD2B, GPX7, UNCX, SIX2, LMX1B, SAMD11, DOC2B, NDN, NFATC4, CPXM1, PCDH18, RAB11B, CCN4, ITGA9, FRMD4A, SULT1E1, NOL4L, PCDHB15,
B4GALNT4, HOXB3, LRRC30, C1QTNF4, NOVA1, CD248, EFNB3, GLI1, ADAMTS10, CCDC88C, HEPH, ZBED3, EGR1, SLIT1, SLC22A17, SOBP, PRDX3P3, HOXA10, TSC2, BTNL2, ARHGEF40, TBX22, PLPPR3, BCL7A, LRRC4B,
EDN3, SYNGAP1, C20orf96, PHF2, JUN, MBD6, EFEMP2, NPR2, AFF3, ZNF827, MLLT1, ARHGAP33, ID3, PTOV1, MAGED2, NAB2, FIZ1, FZD2, RNF44, CCDC8, GABBR1, ZNF300, DLG4, PLEKHG4B, UNC5B,
MEOX1, MMP23A, SEPTIN6, TCF7L1, PCDH15, DPP10, PABPN1, OLFML3, RIMBP2, CDH11, RP11-834C11.12, EBF4, PTPRD, ADAMTS7, KCNH2, KANK4, MARCKSL1, MYH10, TMEM98, SSBP4, SHROOM3, HOXD3, TMCC3, AHDC1, FAM171A2,
PIP4K2B, ZSCAN1, DCAF5, IP6K2, ECEL1, DGKK, ANO8, ADGRL1, RSPO3, GAL3ST3, PTN, KDM2B, AC138969.4, FGD1, ELAVL4, DCHS2, COL13A1, ZNF516, BRD3, COL9A2, SHC2, UBE2E3, APLNR, SMAD7, LRRIQ1,
PCBP4, ZFTA, PCIF1, PATZ1, GRIK5, TSC22D1, ANGPT1, RP11-129O7.2, TIA1, SEMA6C, HOXB8, COL2A1, LBH, CDH7, NAALAD2, MMP23B, PEG3, ING4, RARA, ZNF135, TCF12, SRF, OLFML1, GAS1, ADAMTS16,
TOB2, UBTF, ZMYM3, SOX12, TGIF2, GFRA2, THSD7A, OR51A9P, RTF1, C1QTNF7, SF1, HOXA2, GIGYF1, RP11-524C21.1, IRF2BPL, MAGED4B, MATCAP1, GLI2, ZNF821, RP11-440D17.2, INTS15, ATAT1, ATXN7L2, ERF, DNALI1
